# release of sequestered calcium ion into cytosol by sarcoplasmic reticulum

Organism: Canis lupus familiaris
Source: Gene Ontology annotations
Aspect: biological process
Evidence codes: IBA biological aspect of ancestor; IDA direct assay; IEA electronic annotation; ISS sequence or structural similarity

The process in which the release of sequestered calcium ion by sarcoplasmic reticulum into cytosol occurs via calcium release channels.

Genes annotated directly (9):
- CCL3 (chemokine (C-C motif) ligand 3): involved in, ISS
- CCR5 (C-C motif chemokine receptor 5): involved in, IEA
- HSF4 (heat shock transcription factor 4): involved in, IEA
- RYR1 (ryanodine receptor 1): involved in, IBA; IEA
- RYR2 (ryanodine receptor 2): involved in, IDA PMID:15041652; IBA; IEA
- RYR3 (ryanodine receptor 3): involved in, IBA; IEA
- TMEM38A (transmembrane protein 38A): involved in, IBA
- TMEM38B (transmembrane protein 38B): involved in, IBA
- TRDN (triadin): involved in, IBA

Identifier: GO:0014808
Parent terms: is a sarcoplasmic reticulum calcium ion transport; is a release of sequestered calcium ion into cytosol by endoplasmic reticulum
